Set: synaptic membrane
Species: Homo sapiens
Database: Harmonizome dataset COMPARTMENTS Text-mining Protein Localization Evidence Scores
Description: A specialized area of membrane on either the presynaptic or the postsynaptic side of a synapse, the junction between a nerve fiber of one neuron and another neuron or muscle fiber or glial cell. (Gene Ontology, GO_0097060)
Set type: cellular component
Association: protein-cellular component associations from automated text-mining of biomedical literature
Measurement: association by text-mining

Genes (396):
RAPSN, MUSK, GPHN, ACHE, GRIA1, GRIN2B, GABBR1, CALM3, CALM2, CALM1, CHRNE, GRIN2A, UTRN, VAPA, SYP, RAB3A, DMD, PLA2G1B, NSF, DOK7, STX1A, ARHGEF9, NRXN1, GRM1, SYN1,
DNAH8, RBM10, DLG1, CHRNA4, SYT1, MARCHF7, NRXN2, DAG1, LAP3, NTS, PSD, CHAT, BSN, BCHE, PICK1, GUK1, MME, TAC1, LRRC7, CLSTN1, STXBP1, CLSTN2, DLG3, GRIA2, TARP,
MMEL1, GRIA4, MGAM, NPS, UNC13A, OSBPL6, VAMP2, GAD2, SLC38A6, ANKRD22, C11orf21, COLQ, GAP43, OPRM1, KEL, NLGN1, CLSTN3, POMC, ABAT, DLG4, CAMK2G, GRIP1, ADCY2, CHRNA1, NPTN,
NRXN3, ERC2, GRM5, SNAP23, BDNF, EIF4G2, TRH, NAPA, LY6H, SNAP25, NLGN2, TSPAN13, GABBR2, PLBD1, TRAPPC4, TSPAN32, NCAM1, NRGN, KCNA2, TH, CDH2, RNASE13, PDYN, GRM4, NPY,
GSG1L, PTK7, COMT, GRM2, FAM8A1, HOMER1, DNAJC5, KCNA1, NDUFB11, LRRTM4, NT5E, TAAR1, ACE, TJP1, UNC13B, TACSTD2, IGKV1-17, GLUD2, CASK, ADAM10, SHANK3, SLC1A3, DTX1, CHRDL2, STX3,
DLGAP1, RIMS1, CACNA1A, PLPP6, AMPH, FYN, CACNG1, SRC, LRP4, GRIK2, LIN7C, TRIM9, SLC38A1, AVP, GPR37, TRHDE, ADCY4, STX4, GLRA1, CADM1, DNM2, CCK, ADCY7, RPH3A, ADCY5,
GPR162, SLC18A2, ERC1, ADCY3, CTNND2, ADCY1, CACNA1B, ADCY9, SNTB1, PLA2G6, KCNA4, SHISA9, SLC16A7, ASIC1, SLC7A14, KCNC4, GABARAP, NKX6-2, PRRT2, ANK1, SLC6A4, GLRB, SHPK, LRFN2, CNR1,
CSAD, HTR1A, NPEPPS, PRNP, BEGAIN, SLC6A7, DNAJC5B, CACNG2, LRFN3, HCAR1, ADCY8, DRD2, PVALB, OXT, ALB, SRCIN1, PCLO, ADCY6, DBN1, OLFM1, NIPSNAP1, APBA2, SST, UNC13C, PRSS30P,
TECTB, GDF5, CA1, SOCS2, GRIK1, RNF138, RAB3C, CHRNB1, LGI1, ANXA2, PNOC, PACSIN1, GABRD, ITM2B, PLAAT5, SPTB, FARP1, CPLX2, CNKSR2, LRRTM2, GRIA3, SLC6A2, KCNC1, AP1M2, AP2M1,
GRIP2, ADCY10, MAGEE1, PTGDS, SH3GL2, GRID2IP, ATP2B2, SKAP2, CA4, GUCY2C, TAP1, TRIM44, CPLX1, ANPEP, NPR1, DBH, CHRND, LPO, NPDC1, APLP1, DOC2B, RAP2B, GLP2R, NAPEPLD, FAIM2,
ADCYAP1, GDI2, TRIM47, DNAJC7, SAR1A, ARF3, STRCP1, STRC, NRTN, ADA, RAB1B, SLC1A1, MSTO1, SLC18A3, DPP4, AKAP10, KIF3A, CYP46A1, SV2B, DAD1, SLC26A5, PENK, PLCE1, DBP, PPFIA3,
CEND1, BAG2, MARCKS, SLC32A1, ATP1A2, SHANK1, GRIN2C, SLC7A4, BLOC1S6, DRD5, GRM7, AGRN, PCLAF, GABRA1, SRRM2, PDE2A, PDE10A, PLEK, TACR1, USE1, PRSS12, PIP5K1C, SH3RF1, GPM6A, SLC1A2,
THTPA, SLC17A6, TNR, PPFIA1, SLC6A1, LZTS1, CTBP2, CST1, NSG1, FTL, ENOX1, FTH1, NMT1, LATS1, NEU3, SHANK2, COQ3, ADAM23, ADAM28, ADAM22, MAGI2, UNC119, SYN3, RIMS2, STX5,
NAPG, SNPH, KCNAB1, KCNQ5, RRAS2, NXN, SCAMP2, ANO2, GPC4, NDUFB9, CABP1, ASIC2, UBE4B, NBEA, STON2, KIRREL2, MCF2, DDO, DNM1, KCNJ9, CDH7, ERBB4, TRNAU1AP, STX1B, HTR2C,
CDH19, KIF5A, ERBB3, CDKL5, CALU, SPTBN4, HEXA, SPTA1, LSAMP, CLCN3, EHMT1, GRIN3A, CDK5, MYO5A, HSF2, RBM14, SYNE1, CHRM1, EPHA5, GJD2, CELSR3, KCNMA1, MLYCD, KCNQ4, SEPTIN6,
SNTB2, GLTP, KCNA6, MTAP, STXBP3, CTNNA3, DLL1, EFNB3, ARVCF, CYTH2, PSPC1, PRIMA1, CNTN5, SYN2, YWHAG, PKP4, DTNB, SNAPIN, VEZF1, ANK3, SDC2
